RP11-1082L8.2
Homo sapiens, miEAA, NPInter mature

microRNAs (2):
hsa-miR-106a-3p, hsa-miR-532-3p
